# A2780cis

Organism: Homo sapiens
Source: Enrichr library DepMap WG CRISPR Screens Sanger CellLines 2019
Set type: genes whose CRISPR knockout reduces the fitness of a cancer cell line
Resource: https://depmap.org/

Genes (281):
ACIN1, ACTB, ACTR1A, ACTR3, AK4, ALDOC, ALG10B, ALG13, ANAPC15, ANGPTL5, AP1S2, ARPC2, ASCC3, ASH2L, ATG9A, ATL2, ATP23, ATP5MC2, ATP5PB, AUP1, BAP1, BIRC2, BRD2, C1D, CAB39,
CCAR1, CCDC102A, CCDC12, CCDC174, CCDC86, CD2BP2, CDAN1, CDCA5, CDK4, CENPO, CENPT, CEP192, CEP55, CEP85, CFL1, CFLAR, CHMP1B, CHMP5, CIRSR, CLASRP, CLEC18C, CMC1, CNOT1, COA5, COMMD3,
COX6B1, CRIPT, CRIPTO, CSNK2A3, CSTF2, CTAG1B, CWC25, CWF19L2, DDIT4, DDX11, DNAJC13, DNAJC19, DNAJC9, DNMT1, DOHH, DPY30, DROSHA, E4F1, EAPP, EIF2B1, EMC7, ERCC6-PGBD3, ERLEC1, ERN1, ETFRF1,
F8A3, FAM86C1P, FECH, FERMT2, FNBP4, FNTB, FRYL, GAPDH, GET3, GFER, GML, GOT2, GPHRA, GPX4, GTF2H2, H2AB1, H2AC4, H2AZ1, H2BC21, H2BC26, HERPUD1, HGS, HNRNPA1, HNRNPA2B1, HNRNPM,
HSCB, HSD17B12, HSPD1, HUWE1, HYOU1, IKBKG, ILK, IPO7, ISCA1, ISY1-RAB43, ITGAV, ITGB5, KDM8, KIF14, KLC2, KNTC1, KPNA2, KRABD4, KRT81, KRT86, KRTAP12-4, KRTAP5-3, KRTAP9-2, KRTAP9-6, KYNU,
LAGE3, LCMT1, LGALS9, LIAS, LIMS1, LYSET, MAGEH1, MAP1LC3B, MAP2K5, MAPK7, MARCHF5, MARS2, MBTPS1, MCL1, MED26, MED29, MIB1, MIS18BP1, MOB4, MRGBP, MRPL57, MT1A, MT1B, MT1H, NABP2,
NACA, NAIP, NDC1, NDOR1, NDUFAB1, NDUFB7, NOL11, NOP9, NOTCH2NLA, NSMCE2, NSMCE3, NUMA1, NXT1, OGDH, OIP5, OSTC, OTUB1, PDCD10, PDCD5, PDE6H, PELO, PFDN1, PFDN5, PGAM1, PGK1,
PIK3C3, PM20D1, POLR1G, POT1, POTED, PPIE, PPIL1, PPP2CA, PPP2R2A, PPP4R2, PRP4K, PSMF1, PTBP1, PTMS, PTPA, RAB1A, RAB1B, RAB7A, RANBP1, RASA2, RBM10, RBM28, RBM48, RBSN, REV3L,
RGPD1, RGPD2, RNF103-CHMP3, RNF31, RNF4, RNF40, RPN1, RPN2, RPS19BP1, RSU1, SASS6, SFSWAP, SIL1, SKA3, SLC16A1, SLC25A38, SLC25A5, SLC3A2, SLC7A5, SMS, SPAG5, SPRR1B, SPRR2G, SRF, STIL,
STT3A, SVBP, TACC3, TAPT1, TCERG1, TGFBRAP1, TGIF1, TLK2, TM2D1, TM2D3, TMEM258, TNPO1, TRA2B, TRAF2, TRIM37, TRIP13, TSC1, TSC2, TTF2, UBE2F, UBE2G2, UBE2J1, UBE2J2, UBE2N, UBE2S,
UQCRH, UROD, USP36, USP7, USP8, UVRAG, VBP1, VCX, VCX2, VMA21, VMA22, VPS16, VPS37A, VPS45, VPS53, VPS54, VTA1, WBP1, WDR7, WDR83, XBP1, XCL1, ZC3H13, ZC3H18, ZNF141,
ZNF285, ZNF638, ZNF705D, ZNF85, ZNHIT1, ZNHIT6
